microRNA set: Estrogen
Species: Homo sapiens
Database: miEAA, SM2miR mature

microRNAs (4):
- hsa-miR-16-5p
- hsa-miR-203a-3p
- hsa-miR-34b-3p
- hsa-miR-143-3p
